phospholipid-translocating ATPase complex
Rattus norvegicus, Gene Ontology annotations

A protein complex that functions as a phospholipid-translocating P-Type ATPase.

Identifier: GO:1990531
Synonyms: aminophospholipid translocase complex; APLT complex; P4-ATPase complex; phospholipid flippase complex
Parent terms: is a transporter complex
Aspect: cellular component
Evidence codes: IEA electronic annotation; ISO sequence orthology; ISS sequence or structural similarity

Genes annotated directly (5):
- Atp11b (ATPase phospholipid transporting 11B (putative)): part of, ISO
- Atp8a1 (ATPase phospholipid transporting 8A1): part of, ISO
- Atp11c (ATPase phospholipid transporting 11C): part of, ISO
- Atp8b1 (ATPase phospholipid transporting 8B1): part of, ISS; ISO
- Cdc50a (cell division cycle 50 P4-ATPase accessory subunit A): part of, ISS; ISO

Genes annotated directly: part of, IEA; ISO (8):
Atp8a2, Atp10d, Atp10b, Atp10a, Cdc50b, Atp8b4, Atp11a, Atp8b2
